negative regulation of Kit signaling pathway
Bos taurus, Gene Ontology annotations

Any process that stops, prevents or reduces the frequency, rate or extent of Kit signaling pathway.

Identifier: GO:1900235
Synonyms: down regulation of Kit signaling pathway; down regulation of stem cell factor receptor signaling pathway; down regulation of stem cell factor signaling pathway; down-regulation of Kit signaling pathway; down-regulation of stem cell factor receptor signaling pathway; down-regulation of stem cell factor signaling pathway
Parent terms: is a negative regulation of cytokine-mediated signaling pathway; is a regulation of Kit signaling pathway
Regulates: negatively regulates Kit signaling pathway
Aspect: biological process
Evidence codes: IEA electronic annotation

Genes annotated directly (1):
- SH2B3 (SH2B adaptor protein 3): involved in, IEA
